herpes zoster
Xenopus laevis, Alliance of Genome Resources disease annotations

A viral infectious disease that results in infection located in nerve fiber, has material basis in Human herpesvirus 3 (Varicellovirus humanalpha3), which reactivates after appearing as chickenpox in childhood. The virus is transmitted by direct contact with the rash, which can develop into chickenpox in newly-infected individuals. The infection has symptom rash which is followed by blisters, has symptom headache, has symptom fever, has symptom malaise, has symptom itching, has symptom burning pain, and has symptom paresthesia.

Identifier: DOID:8536
Synonyms: herpes zona; shingles; zona; zoster
Parent terms: is a nervous system disease; is a Varicella Zoster infection
Evidence codes: IEA electronic annotation

Associated genes (6):
- tnf.L (tumor necrosis factor L homeolog): marker via orthology, IEA based on TNF (Hsa)
- tnf.S (tumor necrosis factor S homeolog): marker via orthology, IEA based on TNF (Hsa)
- il10.L (interleukin 10 L homeolog): marker via orthology, IEA based on IL10 (Hsa)
- f2.L (coagulation factor II, thrombin L homeolog): implicated via orthology, IEA based on F2 (Hsa)
- f2.S (coagulation factor II, thrombin S homeolog): implicated via orthology, IEA based on F2 (Hsa)
- il10.S (interleukin 10 S homeolog): marker via orthology, IEA based on IL10 (Hsa)
